Gene set: Otitis Media with Effusion
Species: Homo sapiens
Database: Enrichr library DisGeNET
Set type: genes associated with a disease
Resource: https://www.disgenet.org

Genes (20):
- BCL6 (BCL6 transcription repressor)
- COL2A1 (collagen type II alpha 1 chain)
- CXCL8 (C-X-C motif chemokine ligand 8)
- DEFB4A (defensin beta 4A)
- DEFB4B (defensin beta 4B)
- EYA4 (EYA transcriptional coactivator and phosphatase 4)
- FBXO11 (F-box protein 11)
- IL1B (interleukin 1 beta)
- IL5 (interleukin 5)
- MBL2 (mannose binding lectin 2)
- MBP (myelin basic protein)
- MCPH1 (microcephalin 1)
- MMP2 (matrix metallopeptidase 2)
- MMP9 (matrix metallopeptidase 9)
- MUC4 (mucin 4, cell surface associated)
- MUC5B (mucin 5B, oligomeric mucus/gel-forming)
- PDLIM7 (PDZ and LIM domain 7)
- TLR2 (toll like receptor 2)
- TNF (tumor necrosis factor)
- VEGFA (vascular endothelial growth factor A)
